Set: Pancreatic PP Cell Pancreas CL:0002275
Species: Mus musculus
Database: Enrichr library Tabula Muris
Set type: marker genes of a cell type
Resource: https://tabula-muris.ds.czbiohub.org/

Genes (88):
- Abcc8 (ATP-binding cassette, sub-family C member 8)
- Ace2 (angiotensin converting enzyme 2)
- Aplp1 (amyloid beta precursor like protein 1)
- Arl4d (ADP-ribosylation factor-like 4D)
- Arx (aristaless related homeobox)
- Bambi (BMP and activin membrane-bound inhibitor)
- Bsg (basigin)
- C8b (complement component 8, beta polypeptide)
- Calb1 (calbindin 1)
- Cpe (carboxypeptidase E)
- Cst3 (cystatin C)
- Ctsz (cathepsin Z)
- Ctxn2 (cortexin 2)
- Ddost (dolichyl-di-phosphooligosaccharide-protein glycotransferase)
- Eef1a2 (eukaryotic translation elongation factor 1 alpha 2)
- Egr1 (early growth response 1)
- Etv1 (ets variant 1)
- Fam184b (family with sequence similarity 184, member B)
- Fev (FEV transcription factor, ETS family member)
- Folr1 (folate receptor alpha)
- Fos (Fos proto-oncogene, AP-1 transcription factor subunit)
- Fosb (Fos B proto-oncogene, AP-1 transcription factor subunit)
- Galnt13 (polypeptide N-acetylgalactosaminyltransferase 13)
- Gc (vitamin D binding protein)
- Gnas (GNAS complex locus)
- Gpx3 (glutathione peroxidase 3)
- Gria2 (glutamate receptor, ionotropic, AMPA2 (alpha 2))
- Itm2b (integral membrane protein 2B)
- Itm2c (integral membrane protein 2C)
- Itpr1 (inositol 1,4,5-trisphosphate receptor 1)
- Jun (Jun proto-oncogene, AP-1 transcription factor subunit)
- Junb (jun B proto-oncogene, AP-1 transcription factor subunit)
- Jund (jun D proto-oncogene, AP-1 transcription factor subunit)
- Kcnh6 (potassium voltage-gated channel, subfamily H (eag-related), member 6)
- Kcnip3 (Kv channel interacting protein 3, calsenilin)
- Kcnk16 (potassium channel, subfamily K, member 16)
- Kcnk3 (potassium channel, subfamily K, member 3)
- Lgals3bp (lectin, galactoside-binding, soluble, 3 binding protein)
- Lrrtm1 (leucine rich repeat transmembrane neuronal 1)
- Maged1 (MAGE family member D1)
- Mc4r (melanocortin 4 receptor)
- Morf4l2 (mortality factor 4 like 2)
- Nap1l5 (nucleosome assembly protein 1-like 5)
- Ncam1 (neural cell adhesion molecule 1)
- Ndst4 (N-deacetylase/N-sulfotransferase (heparin glucosaminyl) 4)
- Nefm (neurofilament, medium polypeptide)
- Nkx6-3 (NK6 homeobox 3)
- Nucb1 (nucleobindin 1)
- Ocrl (OCRL, inositol polyphosphate-5-phosphatase)
- Olfm3 (olfactomedin 3)
- P4hb (prolyl 4-hydroxylase, beta polypeptide)
- Pam (peptidylglycine alpha-amidating monooxygenase)
- Pappa2 (pappalysin 2)
- Pcsk1n (proprotein convertase subtilisin/kexin type 1 inhibitor)
- Pcsk2 (proprotein convertase subtilisin/kexin type 2)
- Peg3 (paternally expressed 3)
- Pgrmc1 (progesterone receptor membrane component 1)
- Pim2 (Pim2, proto-oncogene, serine/threonine kinase)
- Pld3 (phospholipase D family member 3)
- Rbp4 (retinol binding protein 4, plasma)
- Pou6f2 (POU domain, class 6, transcription factor 2)
- Ppy (pancreatic polypeptide)
- Prkar1a (protein kinase, cAMP dependent regulatory, type I, alpha)
- Ptov1 (prostate tumor over expressed gene 1)
- Ptprn2 (protein tyrosine phosphatase receptor type N polypeptide 2)
- Pyy (peptide YY)
- Rab3c (RAB3C, member RAS oncogene family)
- Rcn3 (reticulocalbin 3, EF-hand calcium binding domain)
- Resp18 (regulated endocrine-specific protein 18)
- Rtn1 (reticulon 1)
- Scg5 (secretogranin V)
- Scgn (secretagogin, EF-hand calcium binding protein)
- Scn3a (sodium channel, voltage-gated, type III, alpha)
- Sdf4 (stromal cell derived factor 4)
- Sema4f (sema domain, immunoglobulin domain (Ig), TM domain, and short cytoplasmic domain)
- Sfrp5 (secreted frizzled-related sequence protein 5)
- Slc16a10 (solute carrier family 16 (monocarboxylic acid transporters), member 10)
- Smarca1 (SNF2 related chromatin remodeling ATPase 1)
- Spint2 (serine protease inhibitor, Kunitz type 2)
- Spon2 (spondin 2, extracellular matrix protein)
- St8sia3 (ST8 alpha-N-acetyl-neuraminide alpha-2,8-sialyltransferase 3)
- Tmem59l (transmembrane protein 59-like)
- Tspan7 (tetraspanin 7)
- Tspan8 (tetraspanin 8)
- Tuba1a (tubulin, alpha 1A)
- Ucp2 (uncoupling protein 2 (mitochondrial, proton carrier))
- Vsig1 (V-set and immunoglobulin domain containing 1)
- Zwint (ZW10 interactor)
